Organism: Macaca mulatta
Source: Gene Ontology annotations
Aspect: biological process
Evidence codes: IBA biological aspect of ancestor; IEA electronic annotation

Genes annotated directly (1):
- MFSD12 (major facilitator superfamily domain containing 12): involved in, IEA; IBA

GO term: pigment metabolic process involved in pigmentation
The chemical reactions and pathways involving a pigment, any general or particular coloring matter in living organisms, resulting in the deposition or aggregation of pigment in an organism, tissue or cell.
Identifier: GO:0043474
Parent terms: is a pigment metabolic process; part of pigmentation
